# DABRAFENIB

Organism: Homo sapiens
Source: Harmonizome dataset DGIdb Drug Targets 2026
Set type: drug
Association: protein-drug associations by data aggregation and curation
Measurement: association by data aggregation

An organofluorine compound and antineoplastic agent, used as its mesylate salt in treatment of metastatic melanoma. (Chemical Entities of Biological Interest Ontology, CHEBI_75045)

Genes (26):
- BRAF (B-Raf proto-oncogene, serine/threonine kinase)
- ATXN1L (ataxin 1 like)
- RAC1 (Rac family small GTPase 1)
- MAP2K1 (mitogen-activated protein kinase kinase 1)
- CDKN2A (cyclin dependent kinase inhibitor 2A)
- MAP2K5 (mitogen-activated protein kinase kinase 5)
- MAP2K6 (mitogen-activated protein kinase kinase 6)
- MAP2K3 (mitogen-activated protein kinase kinase 3)
- SMARCA4 (SWI/SNF related BAF chromatin remodeling complex subunit ATPase 4)
- MAP2K7 (mitogen-activated protein kinase kinase 7)
- NRAS (NRAS proto-oncogene, GTPase)
- NF1 (neurofibromin 1)
- MAP2K2 (mitogen-activated protein kinase kinase 2)
- MAP2K4 (mitogen-activated protein kinase kinase 4)
- EML4 (EMAP like 4)
- MITF (melanocyte inducing transcription factor)
- PTEN (phosphatase and tensin homolog)
- G6PD (glucose-6-phosphate dehydrogenase)
- HLA-DRB1 (major histocompatibility complex, class II, DR beta 1)
- AKT1 (AKT serine/threonine kinase 1)
- ALK (ALK receptor tyrosine kinase)
- HRAS (HRas proto-oncogene, GTPase)
- TP53 (tumor protein p53)
- KRAS (KRas proto-oncogene, GTPase)
- PIK3CA (phosphatidylinositol-4,5-bisphosphate 3-kinase catalytic subunit alpha)
- IDH1 (isocitrate dehydrogenase (NADP(+)) 1)

Link: https://dgidb.org/results?searchType=drug&searchTerms=DABRAFENIB
